exocrine pancreas
Danio rerio, FishEnrichr library Phenotype GeneRIF Predicted zscore

Set type: genes predicted for the term from their co-expression with genes already linked to it

Genes (77):
- agt (angiotensinogen)
- aldh1a2 (aldehyde dehydrogenase 1 family, member A2)
- aldh8a1 (aldehyde dehydrogenase 8 family, member A1)
- angptl6 (angiopoietin like 6)
- anxa4 (annexin A4)
- apoc1 (apolipoprotein C1)
- aqp8a.1 (aquaporin 8a, tandem duplicate 1)
- ar (androgen receptor)
- bmp2a (bone morphogenetic protein 2a)
- cat (catalase)
- cav1 (caveolin 1)
- cd36 (CD36 molecule (CD36 blood group))
- cdh5 (cadherin 5)
- cdo1 (cysteine dioxygenase, type I)
- cisha (cytokine inducible SH2 containing protein a)
- cldn15lb (claudin 15-like b)
- cobl (cordon-bleu WH2 repeat protein)
- cxadr (CXADR cell adhesion molecule)
- cyp27b1 (cytochrome P450 family 27 subfamily B member 1)
- cyp3a65 (cytochrome P450, family 3, subfamily A, polypeptide 65)
- dhh (desert hedgehog signaling molecule)
- dhrs9 (dehydrogenase/reductase 9)
- dio1 (iodothyronine deiodinase 1)
- dio2 (iodothyronine deiodinase 2)
- eepd1 (endonuclease/exonuclease/phosphatase family domain containing 1)
- enc3 (ectodermal-neural cortex 3)
- ephb4b (eph receptor B4b)
- erbb3b (erb-b2 receptor tyrosine kinase 3b)
- esr2a (estrogen receptor 2a)
- esr2b (estrogen receptor 2b)
- f10 (coagulation factor X)
- fgf19 (fibroblast growth factor 19)
- flii (FLII actin remodeling protein)
- flt1 (fms related receptor tyrosine kinase 1)
- fn1b (fibronectin 1b)
- foxa2 (forkhead box A2)
- furina (furin, paired basic amino acid cleaving enzyme a)
- gamt (guanidinoacetate N-methyltransferase)
- gas6 (growth arrest specific 6)
- gcgra (glucagon receptor a)
- gpx4a (glutathione peroxidase 4a)
- hamp (hepcidin antimicrobial peptide)
- heg1 (heart development protein with EGF like domains 1)
- hsd17b4 (hydroxysteroid 17-beta dehydrogenase 4)
- igf1 (insulin like growth factor 1)
- igf2b (insulin like growth factor 2b)
- ihha (Indian hedgehog signaling molecule a)
- kdr (kinase insert domain receptor (a type III receptor tyrosine kinase))
- kdrl (kinase insert domain receptor like)
- kif17 (kinesin family member 17)
- leg1.2 (liver-enriched gene 1, tandem duplicate 2)
- lrp5 (low density lipoprotein receptor-related protein 5)
- met (MET proto-oncogene, receptor tyrosine kinase)
- myo1b (myosin IB)
- myo1cb (myosin Ic, paralog b)
- myo5b (myosin VB)
- onecutl (one cut domain, family member, like)
- osbpl2b (oxysterol binding protein-like 2b)
- pllp (plasmolipin)
- plxnb2a.1 (plexin b2a, tandem duplicate 1)
- rbp4 (retinol binding protein 4, plasma)
- rdh1 (retinol dehydrogenase 1)
- rhoua (ras homolog family member Ua)
- sdc2 (syndecan 2)
- sele (selectin E)
- shbg (sex hormone-binding globulin)
- slc26a2 (solute carrier family 26 member 2)
- slc2a2 (solute carrier family 2 member 2)
- slco1d1 (solute carrier organic anion transporter family, member 1D1)
- soat2 (sterol O-acyltransferase 2)
- sod1 (superoxide dismutase 1, soluble)
- spns2 (SPNS lysolipid transporter 2, sphingosine-1-phosphate)
- st3gal7 (ST3 beta-galactoside alpha-2,3-sialyltransferase 7)
- tm4sf4 (transmembrane 4 L six family member 4)
- tm4sf5 (transmembrane 4 L six family member 5)
- trpv4 (transient receptor potential cation channel, subfamily V, member 4)
- ttpa (tocopherol (alpha) transfer protein)
